GO term: EGF-domain serine glucosyltransferase activity
Species: Danio rerio
Database: Gene Ontology annotations
Description: Catalysis of the reaction: UDP-alpha-D-glucose + [protein with EGF-like domain]-L-serine = UDP + [protein with EGF-like domain]-3-O-(beta-D-glucosyl)-L-serine.
Identifier: GO:0140561
Parent terms: is a UDP-glucosyltransferase activity
Aspect: molecular function
Evidence codes: IEA electronic annotation; ISS sequence or structural similarity

Genes annotated directly (1):
- poglut2 (protein O-glucosyltransferase 2): enables, ISS; IEA
